NCI-H513
Homo sapiens, Harmonizome dataset Sanger Dependency Map Cancer Cell Line Proteomics

cell line derived from Non-Small Cell Lung Carcinoma Unknown (Cell Model Passports, SIDM00114)

Link: https://cellmodelpassports.sanger.ac.uk/passports/SIDM00114
Set type: cell line
Association: gene-cell line associations by differential expression of genes across cell lines
Measurement: protein expression by mass spectrometry

Higher abundance (98):
ABCG2, AFF2, AGO2, AKR7A3, ALOX15, ANK1, ANKS1B, AP1G1, ARHGAP5, ARL1, ASPH, BNIP1, BYSL, BZW1, C19orf25, C6orf132, CAPN1, CAST, CHMP1A, CIITA, CLASRP, CLPTM1, CMTR1, CNNM4, CNPY3,
COPS7A, CWC22, D2HGDH, DDX39B, DDX46, DHTKD1, ERMP1, EZR, FAT1, GALNS, GCSH, GEMIN6, GGA1, GLE1, GMIP, GSE1, GSTK1, HGFAC, HMMR, HSD17B10, HTATIP2, LXN, MAPK13, MAPK14, MEA1,
MED4, MGST1, MIA2, MON2, MYLK, NAPA, PARVB, PC, PFKM, PHF10, POLR1C, PPIL1, PPIP5K2, PPM1D, PPP1R13L, PPP2R5D, PRP4K, PRPF38B, PRPF4, PRPF6, PTGES, RAB33B, RBM7, ROCK2, SACK1B,
SART1, SEC16A, SLC27A4, SNRPB, SRP68, SRP72, SRPK1, STAM2, STX17, TAB2, TADA2B, TBCC, TENM3, TJAP1, TRAFD1, TRIM32, TRPM4, TTC4, TUSC2, TWF1, U2AF2, XPO5, ZCCHC8

Lower abundance (99):
MAP2, TOR3A, ALAD, IQCB1, IL6ST, RXRB, TRNT1, MTHFS, ACTR5, CTSC, TXNDC12, TMEM59, AP3S2, WDR46, MTCL2, PLEKHA1, CRIPT, ABCC4, FSCN1, PLD2, ADAMTSL4, GTF2B, RBMS1, BTAF1, ALDH3A1,
CUL4B, CCSER2, FERMT2, TIMM21, RPP25, SMURF1, ABT1, RNASEL, ZNF512B, PMF1, LOC105371637, EPHX2, PHF14, APIP, DCTN4, CPNE2, QNG1, PITPNA, ASCC3, MRPS26, CPVL, CHAF1A, SUGP2, CD47, PYGM,
ELMO2, DNAH6, SIN3A, ZNF24, ANXA8, GCAT, OLFML2A, NPHS1, MRPS25, KIF1C, PPP1CC, MMP14, FAHD2A, ARHGEF2, RAD9A, SORD, SH2D4A, SYK, ITSN2, ATAD3A, CWF19L1, TMC5, PI4KA, MPP7, ZMYM3,
GPATCH4, HP1BP3, AXL, CPT2, ME2, MRPS12, HPSE, LOC105376797, LOC105373271, EPS15, ADD2, CLCN7, ZHX2, PRR3, SERPINA1, CFAP45, SCO2, CLASP1, ADGRG6, FNDC3B, GFER, FKBP14, LOC105369971, SETD1A
